Set: LINC01566
Species: Homo sapiens
Database: Enrichr library lncHUB lncRNA Co-Expression
Set type: genes whose expression correlates most with the named gene across public RNA-seq samples
Resource: https://amp.pharm.mssm.edu/lnchub/

Genes (100):
ABCC4, ALDH1A3, BBS4, C1QTNF9B, CAB39L, CAMKK2, CCDC192, CDCP2, CHRNA2, CIMAP1A, CREB3L1, DHRS7, DMXL1, DNAH8, DRC11L, ELOA3BP, ELOA3DP, ELOA3P, ENDOD1, FOLH1, GOLM1, HOXB13, IFNA4, IQCF2, KRTAP10-9,
LITAFD, MCCC2, MGAT4D, MIOS, MIPEP, MRGPRG, NCAPD3, NKX3-1, OR10AG1, OR10C1, OR13C8, OR14J1, OR1S1, OR1S2, OR2AJ1, OR2F2, OR2J1, OR2T1, OR2T29, OR2T5, OR4C16, OR4K5, OR4X1, OR51M1, OR52M1,
OR5A2, OR5AR1, OR5L2, OR5W2, OR6F1, OR6K6, OR8B12, OR8I2, OR8U3, PDLIM5, POTEB, POTEB2, POTEB3, POTEG, POTEH, POTEM, PRIM2, PTPRR, RCAN3, RDH11, SLC30A4, SLC36A3, SLC45A3, SMC1B, STEAP2,
TAS2R16, TMPRSS2, TRPM4, TRPM8, USP17L10, USP17L11, USP17L12, USP17L13, USP17L15, USP17L17, USP17L18, USP17L19, USP17L20, USP17L21, USP17L22, USP17L23, USP17L24, USP17L25, USP17L26, USP17L27, USP17L28, USP17L29, USP17L30, USP17L5, USP17L7
